4-cell embryo Ce
Caenorhabditis elegans, WormBase development annotations

20-40min after first cleavage at 20 Centigrade.  Contains 4 cells.

Identifier: WBls:0000008
Parent terms: is a occurrent; is a C. elegans life stage occurring during blastula embryo; part of blastula embryo Ce

Genes expressed at this stage (22):
- ani-1 (Anillin-like protein 1): WBPaper00054817
- atx-2 (Ataxin-2 homolog;Sm domain-containing protein): WBPaper00004612
- cdc-25.3 (M-phase inducer phosphatase cdc-25.3): WBPaper00064221
- cyb-3 (G2/mitotic-specific cyclin-B3): WBPaper00050960
- dhc-1 (Dynein heavy chain, cytoplasmic): WBPaper00051553
- glp-1 (glp-1/Notch intracellular domain): WBPaper00001941
- gpa-16 (Guanine nucleotide-binding protein alpha-16 subunit): WBPaper00026807
- hmr-1 (Cadherin-related hmr-1): WBPaper00053410
- med-1 (GATA-type domain-containing protein): WBPaper00004636
- mex-3 (Growth-regulating factor;K Homology domain-containing protein): WBPaper00002572
- mex-6 (Zinc finger protein mex-6): WBPaper00028569
- neg-1 (Negative Effect on Gut development): WBPaper00046960
- nmy-2 (Myosin-11): WBPaper00054817
- oma-1 (CCCH-type zinc finger protein oma-1): WBPaper00005930
- pal-1 (Homeobox protein pal-1): WBPaper00002573
- pcmd-1 (PeriCentriolar MatriX Deficient): WBPaper00061962
- pes-10 (Patterned expression site protein 10): WBPaper00002044; WBPaper00002526
- pkc-3 (Protein kinase C-like 3): WBPaper00003228
- pod-1 (Coronin-7): WBPaper00003758
- sas-7 (Spindle assembly abnormal protein 7): WBPaper00061962
- tth-1 (Thymosin beta): WBPaper00023907
- unc-59 (Septin): WBPaper00058988
